Organism: Rattus norvegicus
Source: Gene Ontology annotations
Aspect: molecular function
Evidence codes: IBA biological aspect of ancestor; IDA direct assay; IEA electronic annotation; IMP mutant phenotype; ISO sequence orthology; ISS sequence or structural similarity

Genes annotated directly (3):
- Erbb3: enables, IMP PMID:14711829; IBA; IEA; ISO
- Erbb4: enables, IDA PMID:26027736; IEA; ISO
- Rtn4r: enables, ISS; ISO

GO term: neuregulin receptor activity
Combining with a neuregulin, a member of the EGF family of growth factors, and transmitting the signal from one side of the membrane to the other to initiate a change in cell activity.
Identifier: GO:0038131
Synonyms: NRG receptor activity
Parent terms: is a transmembrane signaling receptor activity
